KLF2 (KLF transcription factor 2)
Homo sapiens, TransmiR v3, literature

Activated microRNAs (5):
- hsa-mir-126: PMID 20364122, 25031325
- hsa-mir-143: PMID 22327366
- hsa-mir-145: PMID 22327366
- hsa-mir-150: PMID 25248747, 26644403
- hsa-mir-23b: PMID 24855060, 25031325
